Organism: Saccharomyces cerevisiae S288C
Source: Gene Ontology annotations
Aspect: cellular component
Evidence codes: IBA biological aspect of ancestor; IDA direct assay; IEA electronic annotation; IPI physical interaction

Genes annotated directly (4):
- RVB2 (RuvB family ATP-dependent DNA helicase reptin): part of, IDA PMID:15766533; IPI PMID:18268103; IPI with PIH1 PMID:18268103; IPI with RVB1 PMID:18268103; 2 more
- PIH1 (Pih1p): part of, IDA PMID:15766533; IPI PMID:18268103; IPI with TAH1 PMID:18268103; IPI with RVB1 PMID:18268103; 2 more
- TAH1 (Tah1p): part of, IDA PMID:15766533; IPI PMID:18268103; IPI with PIH1 PMID:18268103
- RVB1 (RuvB family ATP-dependent DNA helicase pontin): part of, IDA PMID:15766533; IPI PMID:18268103; IPI with PIH1 PMID:18268103; IPI with RVB2 PMID:18268103; 2 more

GO term: R2TP complex
A highly conserved protein complex comprised of two ATP-dependent DNA helicases (Rvb1p and Rvb2p in yeast, Pontin52 and Reptin52 in humans), Pih1p in yeast or PIH1D1 in humans, and Tah1 in yeast or RPAP3 in humans. The complex associates with Hsp90 and is thought to have a role in assembly of large protein or protein/nucleic acid complexes. In this role it is involved in multiple processes such as box C/D snoRNP biogenesis, phosphatidylinositol-3 kinase-related protein kinase (PIKK) signaling, RNA polymerase II assembly, and others.
Identifier: GO:0097255
Parent terms: is a protein-containing complex
